microRNA set: UUAAGAA
Species: Homo sapiens
Database: miEAA, miRBase Seed family mature

microRNAs (1):
hsa-miR-3658
